MED6 (mediator complex subunit 6)
Homo sapiens, ChIP-Atlas target genes

Method: ChIP-seq peaks within 1 kb of the transcription start site, averaged over public experiments; at most 1,000 genes are listed

Genes ranked by mean peak score (1):
- MTRNR2L2 (MT-RNR2 like 2 (pseudogene))
